sensory perception of taste (GO:0050909)
Drosophila melanogaster, FlyEnrichr library GO Biological Process GeneRIF Predicted zscore

Set type: genes predicted for the term from their co-expression with genes already linked to it

Genes (36):
- CG17919 (uncharacterized protein)
- cpo (couch potato)
- Dif (Dorsal-related immunity factor)
- Dll (Distal-less)
- dnr1 (defense repressor 1)
- eyg (eyegone)
- fz2 (frizzled 2)
- Gr33a (Gustatory receptor 33a)
- Gr64e (Gustatory receptor 64e)
- Gr64f (Gustatory receptor 64f)
- hth (homothorax)
- Ir25a (Ionotropic receptor 25a)
- Ir76b (Ionotropic receptor 76b)
- Ir84a (Ionotropic receptor 84a)
- Ir93a (Ionotropic receptor 93a)
- Ncc69 (sodium chloride cotransporter 69)
- Nep2 (Neprilysin 2)
- noc (no ocelli)
- Nrg (Neuroglian)
- Obp69a (Odorant-binding protein 69a)
- Or42b (Odorant receptor 42b)
- Or47b (Odorant receptor 47b)
- Or65a (Odorant receptor 65a)
- Or67d (Odorant receptor 67d)
- Or83c (Odorant receptor 83c)
- Or92a (Odorant receptor 92a)
- Orco (Odorant receptor co-receptor)
- OSCP1 (Organic solute carrier partner 1)
- PGRP-LA (Peptidoglycan recognition protein LA)
- ppk23 (pickpocket 23)
- pyr (pyramus)
- sdt (stardust)
- siz (schizo)
- Snmp1 (Sensory neuron membrane protein 1)
- Sp1 (Sp1)
- ss (spineless)
